Brutons Tyrosine Kinase BTK Inhibitor
Homo sapiens, Enrichr library MAGMA Drugs and Diseases

Set type: genes mapped to variants associated with a trait
Resource: https://github.com/nybell/drugsets/tree/main/DATA/GENESETS

Genes (14):
- BLK (BLK proto-oncogene, Src family tyrosine kinase)
- BMX (BMX non-receptor tyrosine kinase)
- BTK (Bruton tyrosine kinase)
- EGFR (epidermal growth factor receptor)
- ERBB2 (erb-b2 receptor tyrosine kinase 2)
- ERBB4 (erb-b2 receptor tyrosine kinase 4)
- FYN (FYN proto-oncogene, Src family tyrosine kinase)
- ITK (IL2 inducible T cell kinase)
- JAK3 (Janus kinase 3)
- LCK (LCK proto-oncogene, Src family tyrosine kinase)
- LYN (LYN proto-oncogene, Src family tyrosine kinase)
- SRC (SRC proto-oncogene, non-receptor tyrosine kinase)
- TEC (tec protein tyrosine kinase)
- TXK (TXK tyrosine kinase)
